ENPP3
Homo sapiens, Harmonizome dataset PhosphoSitePlus Substrates of Kinases

ectonucleotide pyrophosphatase/phosphodiesterase 3. The protein encoded by this gene belongs to a series of ectoenzymes that are involved in hydrolysis of extracellular nucleotides. These ectoenzymes possess ATPase and ATP pyrophosphatase activities and are type II transmembrane proteins. Expression of the related rat mRNA has been found in a subset of immature glial cells and in the alimentary tract. The corresponding rat protein has been detected in the pancreas, small intestine, colon, and liver. The human mRNA is expressed in glioma cells, prostate, and uterus. Expression of the human protein has been detected in uterus, basophils, and mast cells. [provided by RefSeq, Jul 2008] (NCBI Entrez Gene Database, 5169)

Link: http://www.ncbi.nlm.nih.gov/gene/5169
Set type: kinase
Association: substrate-kinase associations from low-throughput or high-throughput phosphoproteomics data
Measurement: association by data aggregation

Genes (1):
- ENPP3 (ectonucleotide pyrophosphatase/phosphodiesterase 3)
